Organism: Drosophila melanogaster
Source: FlyBase gene groups

Members (2):
- CG33090 (uncharacterized protein)
- CG9701 (uncharacterized protein)

Gene group: Beta-glucosidases (B-GLUS)
Identifier: FBgg0001350
Parent terms: subgroup of Glucosidases (GLUS)
